CPEB1
Homo sapiens, miEAA, miRTarBase mature

microRNAs (4):
hsa-let-7b-5p, hsa-miR-101-3p, hsa-miR-107, hsa-miR-25-3p
